mesothoracic tarsal bristle longitudinal row 8
Drosophila melanogaster, FlyBase phenotype annotations (phenotypic class, or the anatomical structure affected)

Longitudinal bracted bristle row of the adult tarsi of the mesothoracic leg. It is posterior to row 1, in a ventral position.

Identifier: FBbt:00004406
Parent terms: is a mesothoracic tarsal bristle longitudinal row

Genes whose perturbation gives this phenotype (3):
- fu (fused): fu<1> PMID:8482414
- hh (hedgehog): hh<bar3> PMID:8482414
- l(1)63 (lethal (1) 63): l(1)63<1> (heat sensitive) PMID:28305528
